Organism: Homo sapiens
Source: DIANA-TarBase v9 (part 3 of 3)

Targets supported by HITS-CLIP, PAR-CLIP, continued:
SESN3 SET SETD1B SETX SF1 SF3A1 SF3B1 SF3B3 SF3B4 SF3B6 SFT2D2 SFXN1 SGPL1 SH3BGRL2 SH3GLB1 SHOC2 SHROOM3 SIAH1 SIN3A SIN3B SKP1 SKP2 SLAIN2 SLC16A7 SLC19A2
SLC22A23 SLC22A5 SLC23A2 SLC25A19 SLC25A24 SLC25A25 SLC25A3 SLC25A32 SLC25A36 SLC25A37 SLC25A4 SLC2A1 SLC2A3 SLC30A7 SLC35A4 SLC35A5 SLC35E1 SLC35G2 SLC35H1 SLC37A3 SLC38A2 SLC39A6 SLC39A9 SLC41A2 SLC43A2
SLC4A7 SLC52A2 SLC66A2 SLC7A1 SLC7A11 SLC7A5 SLC9A1 SLC9A6 SLCO3A1 SLF2 SLITRK1 SLK SMAD2 SMAD5 SMARCAD1 SMARCC2 SMC3 SMC4 SMCR8 SMIM15 SMIM7 SMS SMURF2 SMYD3 SND1
SNRNP200 SNRNP48 SNRPG SNU13 SNX14 SNX17 SNX25 SNX27 SNX3 SNX8 SOCS3 SOCS4 SOCS7 SOD1 SON SORBS3 SOWAHA SOX4 SP1 SPATA2 SPATS2L SPECC1L SPOPL SPRY2 SPRY4
SPTAN1 SPTBN2 SPTLC1 SPTY2D1 SQLE SRCAP SREBF2 SREK1IP1 SRF SRI SRPK2 SRPRA SRRM2 SRSF10 SRSF7 SSR3 SSX2IP ST8SIA4 STAG1 STAM STARD4 STAT1 STAT3 STAU1 STBD1
STIL STIM2 STIP1 STK10 STK35 STOM STOML2 STT3A STX2 STYX SUGP2 SUGT1 SUPT5H SWAP70 SYMPK SYNCRIP SYNE1 SYNRG SYPL1 TACC1 TADA1 TADA2B TAF15 TAF2 TAF3
TASOR2 TBCEL TBL1X TBL1XR1 TBPL1 TCERG1 TCF7L2 TENT4A TENT4B TENT5C TES TET3 TFAM TFDP1 TFRC TGFBR1 TGFBR2 TGFBRAP1 TGIF1 TGIF2 TGOLN2 THBS1 THOC1 THUMPD1 TIAM1
TIMM21 TIMMDC1 TLE3 TLE5 TLN1 TLNRD1 TM9SF3 TM9SF4 TMBIM1 TMCC1 TMED10 TMED7 TMEM106B TMEM126A TMEM127 TMEM170A TMEM18 TMEM185B TMEM245 TMEM33 TMEM35B TMEM50B TMEM64 TMT1A TNFRSF11B
TNIP1 TNPO1 TNRC6B TNRC6C TOB1 TOB2 TOM1L2 TOMM5 TOMM70 TOP2A TOPORS TOR1AIP2 TP53INP2 TPM4 TPX2 TRAK1 TRAK2 TRAM1 TRAM2 TRAPPC3 TRIM2 TRIM21 TRIM24 TRIM36 TRIM56
TRMT10C TRRAP TSLIG2 TSPAN14 TSPYL4 TSR1 TTI1 TTPAL TUBB TUFM TULP4 TWF1 TXLNA TXNDC15 TXNL1 TXNRD1 U2AF1L4 U2SURP UBA1 UBAC2 UBC UBE2B UBE2I UBE2O UBE2Q1
UBE2R2 UBE2V2 UBE3A UBE3C UBP1 UBR1 UBR2 UBR3 UBR4 UBR7 UBTF UCK1 UFD1 UGCG ULK1 UNKL URB2 URI1 USP24 USP33 USP37 USP42 USP46 USP47 USP6NL
USP7 USP9X USP9Y USPL1 UTP15 VAMP8 VAPA VAPB VARS1 VBP1 VCP VCPIP1 VPS13C VTA1 WAPL WASF1 WASF3 WASL WBP2 WDFY2 WDR20 WDR26 WDR33 WDR37 WDR43
WDR59 WDR75 WNK1 WRAP53 WSB1 WWP1 XPO1 XPO4 XPO5 XPO6 XPO7 XPOT XRCC5 XRN1 YARS1 YIPF5 YOD1 YRDC YTHDC1 YTHDF3 YWHAB YWHAG YWHAQ ZBTB17 ZBTB2
ZBTB21 ZBTB34 ZBTB35 ZBTB37 ZBTB4 ZBTB41 ZBTB43 ZBTB7A ZC2HC1A ZC3H12C ZC3H4 ZCCHC8 ZDHHC12 ZDHHC18 ZDHHC7 ZER1 ZFHX3 ZFP69 ZKSCAN1 ZMAT3 ZMYM1 ZNF10 ZNF107 ZNF12 ZNF121
ZNF133 ZNF134 ZNF136 ZNF138 ZNF14 ZNF140 ZNF142 ZNF148 ZNF16 ZNF182 ZNF184 ZNF2 ZNF211 ZNF24 ZNF253 ZNF254 ZNF257 ZNF26 ZNF263 ZNF264 ZNF266 ZNF267 ZNF283 ZNF286A ZNF292
ZNF317 ZNF331 ZNF350 ZNF383 ZNF385A ZNF41 ZNF410 ZNF417 ZNF419 ZNF426 ZNF43 ZNF431 ZNF440 ZNF451 ZNF460 ZNF468 ZNF480 ZNF484 ZNF486 ZNF507 ZNF530 ZNF540 ZNF543 ZNF546 ZNF557
ZNF562 ZNF563 ZNF564 ZNF567 ZNF568 ZNF569 ZNF585B ZNF587 ZNF587B ZNF592 ZNF594 ZNF607 ZNF615 ZNF616 ZNF622 ZNF638 ZNF652 ZNF655 ZNF664 ZNF669 ZNF681 ZNF699 ZNF704 ZNF709 ZNF721
ZNF724 ZNF726 ZNF749 ZNF763 ZNF766 ZNF77 ZNF770 ZNF776 ZNF780B ZNF799 ZNF805 ZNF844 ZNF891 ZNF92 ZNRF2 ZPR1 ZUP1 ZXDB

Targets supported by HITS-CLIP, PAR-CLIP, qCLASH (131):
- ADAMTS5 (ADAM metallopeptidase with thrombospondin type 1 motif 5)
- ADGRA3 (adhesion G protein-coupled receptor A3)
- ALG13 (ALG13 UDP-N-acetylglucosaminyltransferase subunit)
- ANAPC7 (anaphase promoting complex subunit 7)
- ASXL1 (ASXL transcriptional regulator 1)
- ASXL2 (ASXL transcriptional regulator 2)
- ATP5MC3 (ATP synthase membrane subunit c locus 3)
- BAZ2A (bromodomain adjacent to zinc finger domain 2A)
- BPTF (bromodomain PHD finger transcription factor)
- BRF2 (BRF2 general transcription factor IIIB subunit)
- CAMSAP2 (calmodulin regulated spectrin associated protein family member 2)
- CAND1 (cullin associated and neddylation dissociated 1)
- CARM1 (coactivator associated arginine methyltransferase 1)
- CCNB2 (cyclin B2)
- COIL (coilin)
- COPS3 (COP9 signalosome subunit 3)
- CPSF6 (cleavage and polyadenylation specific factor 6)
- CRIM1 (cysteine rich transmembrane BMP regulator 1)
- CRKL (CRK like proto-oncogene, adaptor protein)
- CTC1 (CST telomere replication complex component 1)
- DDIT4 (DNA damage inducible transcript 4)
- DENND4B (DENN domain containing 4B)
- DHX38 (DEAH-box helicase 38)
- DIP2B (DIP2 acetate--CoA ligase B (putative))
- DNAAF5 (dynein axonemal assembly factor 5)
- DNAJA4 (DnaJ heat shock protein family (Hsp40) member A4)
- EIF1AX (eukaryotic translation initiation factor 1A X-linked)
- EIF3A (eukaryotic translation initiation factor 3 subunit A)
- EIF4A3 (eukaryotic translation initiation factor 4A3)
- EIF4E2 (eukaryotic translation initiation factor 4E family member 2)
- ETV6 (ETS variant transcription factor 6)
- FBXO28 (F-box protein 28)
- FBXO45 (F-box protein 45)
- FH (fumarate hydratase)
- FKBP1A (FKBP prolyl isomerase 1A)
- FKBP4 (FKBP prolyl isomerase 4)
- FSTL1 (follistatin like 1)
- GFM1 (G elongation factor mitochondrial 1)
- GLS (glutaminase)
- GNAI3 (G protein subunit alpha i3)
- GNPTAB (N-acetylglucosamine-1-phosphate transferase subunits alpha and beta)
- GPI (glucose-6-phosphate isomerase)
- GPR107 (G protein-coupled receptor 107)
- GPT2 (glutamic--pyruvic transaminase 2)
- GRK2 (G protein-coupled receptor kinase 2)
- GSPT1 (G1 to S phase transition 1)
- GSR (glutathione-disulfide reductase)
- H1-0 (H1.0 linker histone)
- H4C16 (H4 histone 16)
- H4C3 (H4 clustered histone 3)
- HAPSTR1 (HUWE1 associated protein modifying stress responses)
- HCN2 (hyperpolarization activated cyclic nucleotide gated potassium and sodium channel 2)
- HIF1A (hypoxia inducible factor 1 subunit alpha)
- HMGA2 (high mobility group AT-hook 2)
- HSPA8 (heat shock protein family A (Hsp70) member 8)
- HSPA9 (heat shock protein family A (Hsp70) member 9)
- IGF2BP2 (insulin like growth factor 2 mRNA binding protein 2)
- IPO7 (importin 7)
- IREB2 (iron responsive element binding protein 2)
- KCNQ5 (potassium voltage-gated channel subfamily Q member 5)
- KHSRP (KH-type splicing regulatory protein)
- KIF13B (kinesin family member 13B)
- KMT2C (lysine methyltransferase 2C)
- LAMC1 (laminin subunit gamma 1)
- LIF (LIF interleukin 6 family cytokine)
- LRP6 (LDL receptor related protein 6)
- MACF1 (microtubule actin crosslinking factor 1)
- MAP3K3 (mitogen-activated protein kinase kinase kinase 3)
- MAT2A (methionine adenosyltransferase 2A)
- MEAF6 (MYST/Esa1 associated factor 6)
- MINDY2 (MINDY lysine 48 deubiquitinase 2)
- MKNK2 (MAPK interacting serine/threonine kinase 2)
- MMADHC (metabolism of cobalamin associated D)
- MRPS23 (mitochondrial ribosomal protein S23)
- MRPS35 (mitochondrial ribosomal protein S35)
- MYO1C (myosin IC)
- NFAT5 (nuclear factor of activated T cells 5)
- NOMO3 (NODAL modulator 3)
- NUCKS1 (nuclear casein kinase and cyclin dependent kinase substrate 1)
- NUP210 (nucleoporin 210)
- OAZ1 (ornithine decarboxylase antizyme 1)
- OTULIN (OTU deubiquitinase with linear linkage specificity)
- PANK3 (pantothenate kinase 3)
- PHF1 (PHD finger protein 1)
- PHIP (PHIP subunit of CUL4-Ring ligase complex)
- PHLDA1 (pleckstrin homology like domain family A member 1)
- PLK2 (polo like kinase 2)
- POLR2C (RNA polymerase II subunit C)
- PPP1CC (protein phosphatase 1 catalytic subunit gamma)
- PTBP3 (polypyrimidine tract binding protein 3)
- PURA (purine rich element binding protein A)
- RAB11FIP2 (RAB11 family interacting protein 2)
- RANBP2 (RAN binding protein 2)
- RARS1 (arginyl-tRNA synthetase 1)
- RCHY1 (ring finger and CHY zinc finger domain containing 1)
- RPL37 (ribosomal protein L37)
- RPRD2 (regulation of nuclear pre-mRNA domain containing 2)
- RSF1 (remodeling and spacing factor 1)
- SDAD1 (SDA1 domain containing 1)
- SEC61A1 (SEC61 translocon subunit alpha 1)
- SETD1A (SET domain containing 1A, histone lysine methyltransferase)
- SPEN (spen family transcriptional repressor)
- SSH1 (slingshot protein phosphatase 1)
- TM4SF1 (transmembrane 4 L six family member 1)
- TMF1 (TATA element modulatory factor 1)
- TNFRSF10B (TNF receptor superfamily member 10b)
- TNKS (tankyrase)
- TRPM7 (transient receptor potential cation channel subfamily M member 7)
- TRUB1 (TruB pseudouridine synthase family member 1)
- TSC22D2 (TSC22 domain family member 2)
- TUBB4B (tubulin beta 4B class IVb)
- UBA2 (ubiquitin like modifier activating enzyme 2)
- UBE2W (ubiquitin conjugating enzyme E2 W)
- UBE2Z (ubiquitin conjugating enzyme E2 Z)
- UBN2 (ubinuclein 2)
- URM1 (ubiquitin related modifier 1)
- USP22 (ubiquitin specific peptidase 22)
- VAT1 (vesicle amine transport 1)
- VIM (vimentin)
- VIRMA (vir like m6A methyltransferase associated)
- YTHDF1 (YTH N6-methyladenosine RNA binding protein F1)
- YWHAE (tyrosine 3-monooxygenase/tryptophan 5-monooxygenase activation protein epsilon)
- ZBED6 (zinc finger BED-type containing 6)
- ZCCHC14 (zinc finger CCHC-type containing 14)
- ZCCHC2 (zinc finger CCHC-type containing 2)
- ZFAND3 (zinc finger AN1-type containing 3)
- ZNF101 (zinc finger protein 101)
- ZNF430 (zinc finger protein 430)
- ZNF443 (zinc finger protein 443)
- ZNF823 (zinc finger protein 823)
- ZNF830 (zinc finger protein 830)

Targets supported by HITS-CLIP, qCLASH (127):
- ACTN4 (actinin alpha 4)
- ADAMTS3 (ADAM metallopeptidase with thrombospondin type 1 motif 3)
- AIFM1 (apoptosis inducing factor mitochondria associated 1)
- ANKHD1 (ankyrin repeat and KH domain containing 1)
- ANKHD1-EIF4EBP3 (ANKHD1-EIF4EBP3 readthrough)
- ANKS1A (ankyrin repeat and sterile alpha motif domain containing 1A)
- ANP32B (acidic nuclear phosphoprotein 32 family member B)
- AP1G2 (adaptor related protein complex 1 subunit gamma 2)
- APC (APC regulator of Wnt signaling pathway)
- ARPP19 (cAMP regulated phosphoprotein 19)
- ARSB (arylsulfatase B)
- ASAP2 (ArfGAP with SH3 domain, ankyrin repeat and PH domain 2)
- BAG5 (BAG cochaperone 5)
- BHLHE40 (basic helix-loop-helix family member e40)
- BICC1 (BicC family RNA binding protein 1)
- BLTP3A (bridge-like lipid transfer protein family member 3A)
- BTBD1 (BTB domain containing 1)
- CAMK2G (calcium/calmodulin dependent protein kinase II gamma)
- CARNMT1 (carnosine N-methyltransferase 1)
- CASC3 (CASC3 exon junction complex subunit)
- CCDC25 (coiled-coil domain containing 25)
- CCND1 (cyclin D1)
- CD44 (CD44 molecule (IN blood group))
- CDK12 (cyclin dependent kinase 12)
- CLTA (clathrin light chain A)
- COCH (cochlin)
- DAPK1 (death associated protein kinase 1)
- DCTN4 (dynactin subunit 4)
- DCTN5 (dynactin subunit 5)
- DHCR24 (24-dehydrocholesterol reductase)
- DHDDS (dehydrodolichyl diphosphate synthase subunit)
- DPYSL2 (dihydropyrimidinase like 2)
- DUSP6 (dual specificity phosphatase 6)
- EGR1 (early growth response 1)
- ENSG00000285589
- FARSB (phenylalanyl-tRNA synthetase subunit beta)
- FBXO21 (F-box protein 21)
- FN1 (fibronectin 1)
- FOS (Fos proto-oncogene, AP-1 transcription factor subunit)
- GBE1 (1,4-alpha-glucan branching enzyme 1)
- GCN1 (GCN1 activator of EIF2AK4)
- GGCX (gamma-glutamyl carboxylase)
- GNA13 (G protein subunit alpha 13)
- GPC6 (glypican 6)
- GPX8 (glutathione peroxidase 8 (putative))
- GRSF1 (G-rich RNA sequence binding factor 1)
- GTF2I (general transcription factor IIi)
- GTF3C1 (general transcription factor IIIC subunit 1)
- H3-5 (H3.5 histone)
- HCFC1 (host cell factor C1)
- HNRNPUL2 (heterogeneous nuclear ribonucleoprotein U like 2)
- HOOK1 (hook microtubule tethering protein 1)
- IGFBP7 (insulin like growth factor binding protein 7)
- IQCJ-SCHIP1 (IQCJ-SCHIP1 readthrough)
- ITGAV (integrin subunit alpha V)
- LAMTOR4 (late endosomal/lysosomal adaptor, MAPK and MTOR activator 4)
- LRBA (LPS responsive beige-like anchor protein)
- MAN2A1 (mannosidase alpha class 2A member 1)
- MCM4 (minichromosome maintenance complex component 4)
- MED14 (mediator complex subunit 14)
- MED28 (mediator complex subunit 28)
- MRPL3 (mitochondrial ribosomal protein L3)
- MRPL58 (mitochondrial ribosomal protein L58)
- MYBL1 (MYB proto-oncogene like 1)
- MYCBP2 (MYC binding protein 2)
- NCEH1 (neutral cholesterol ester hydrolase 1)
- NOLC1 (nucleolar and coiled-body phosphoprotein 1)
- NOMO1 (NODAL modulator 1)
- NPC2 (NPC intracellular cholesterol transporter 2)
- NRDC (nardilysin convertase)
- NTM (neurotrimin)
- NUBPL (NUBP iron-sulfur cluster assembly factor, mitochondrial)
- NUP133 (nucleoporin 133)
- NUP155 (nucleoporin 155)
- PABPC1 (poly(A) binding protein cytoplasmic 1)
- PAPOLA (poly(A) polymerase alpha)
- PARD3 (par-3 family cell polarity regulator)
- PBX3 (PBX homeobox 3)
- PCYOX1 (prenylcysteine oxidase 1)
- PDIA3 (protein disulfide isomerase family A member 3)
- PHF2 (PHD finger protein 2)
- PICALM (phosphatidylinositol binding clathrin assembly protein)
- PKD2 (polycystin 2, transient receptor potential cation channel)
- POLA1 (DNA polymerase alpha 1, catalytic subunit)
- PPP2R5D (protein phosphatase 2 regulatory subunit B'delta)
- PRKCI (protein kinase C iota)
- PSMA7 (proteasome 20S subunit alpha 7)
- PWWP2A (PWWP domain containing 2A)
- PYGB (glycogen phosphorylase B)
- PYURF (PIGY upstream open reading frame)
- RAB40B (RAB40B, member RAS oncogene family)
- RAB8B (RAB8B, member RAS oncogene family)
- RANBP3 (RAN binding protein 3)
- RASAL2 (RAS protein activator like 2)
- REEP3 (receptor accessory protein 3)
- RNF169 (ring finger protein 169)
- RNF19B (ring finger protein 19B)
- RPL14 (ribosomal protein L14)
- RPL23A (ribosomal protein L23a)
- SEPTIN11 (septin 11)
- SLC35F5 (solute carrier family 35 member F5)
- SMARCC1 (SWI/SNF related BAF chromatin remodeling complex subunit C1)
- SMPD4 (sphingomyelin phosphodiesterase 4)
- SPAG9 (sperm associated antigen 9)
- SPATA6 (spermatogenesis associated 6)
- SPRYD3 (SPRY domain containing 3)
- SRGAP1 (SLIT-ROBO Rho GTPase activating protein 1)
- SSH2 (slingshot protein phosphatase 2)
- TAF5 (TATA-box binding protein associated factor 5)
- TALDO1 (transaldolase 1)
- TBCD (tubulin folding cofactor D)
- TGFBI (transforming growth factor beta induced)
- TMEM154 (transmembrane protein 154)
- TMEM65 (transmembrane protein 65)
- TRIM28 (tripartite motif containing 28)
- UBE2H (ubiquitin conjugating enzyme E2 H)
- UBE2M (ubiquitin conjugating enzyme E2 M)
- USO1 (USO1 vesicle transport factor)
- USP10 (ubiquitin specific peptidase 10)
- USP15 (ubiquitin specific peptidase 15)
- VKORC1L1 (vitamin K epoxide reductase complex subunit 1L1)
- VPS36 (vacuolar protein sorting 36 homolog)
- VPS53 (VPS53 subunit of GARP complex)
- WDR1 (WD repeat domain 1)
- ZNF493 (zinc finger protein 493)
- ZNF511 (zinc finger protein 511)
- ZYX (zyxin)

Targets supported by Luciferase Reporter Assay (2):
CDX2, VSNL1

Targets supported by Microarrays, Western Blot (1):
MGMT

Targets supported by PAR-CLIP (563):
ARID3B, MECP2, STEAP3, RNASEH2A, HOXB4, ATP5MC2, FBN3, ADCK2, ATXN1L, DAXX, PLEKHG6, HNRNPU, ZNF33A, CT45A6, SERTAD2, CLEC16A, INSM2, CCDC127, TCF20, DDX54, SUN3, ING2, CLDN12, SEMA4B, SQSTM1,
ZCCHC9, SRPRB, ZNF384, EIF5A, EBNA1BP2, CHPF, LYN, WAC, CT45A7, TTC7A, ZC3HAV1, QDPR, TMBIM6, ACOT9, ZNF687, TMEM184C, BMF, MTA2, RUVBL1, SLC71A2, UHRF1, LYRM4, CMC2, CPNE8, ZNF473,
F11R, CBX7, CXCL1, PES1, PRPF31, TAF7, ZNF98, FAM171B, CDH24, LRRC8C, ANAPC15, TMC5, CHRFAM7A, B4GALT1, MUC5B, MTAP, ZNF28, ORAI1, DSN1, ZFP62, UNC45A, PRRC2A, ZC2HC1C, ZDHHC3, SNRPD1,
PPT2, DPY30, CTNNA1, RHOG, SLC10A4, PDGFRL, TMEM63B, PLPP5, MYLK4, KLHL28, RPL27A, SLC25A5, OLFML2A, DAPP1, PARP1, CREBZF, KDELR2, AMMECR1L, DKC1, S1PR2, ZNF862, ABCB10, TNIP2, LIN28B, RNF38,
ITGA3, MICAL3, IL1B, COG3, PPP2R5A, FBXW5, ZNF678, ERRFI1, KRT81, SLC45A2, SCRIB, SAMD4B, CT45A1, NUMA1, VTI1A, AQP3, CDC40, RIMS4, KBTBD4, TIMM9, LCP1, TTF1, FBXO31, SLC71A3P, FANCG,
HAMP, ZNF124, ZNF37A, PLEKHA7, NIPAL2, EPPK1, MAPKAP1, ADSS2, ZNF93, ESD, LLGL2, CIZ1, PGAP3, ZKSCAN2, GJB2, ITFG2, TMED7-TICAM2, ING5, PRCP, ADGRE2, PRDM2, RMND1, MEAK7, AOC3, ZNF800,
TPPP, ELOVL6, CDC25B, TOR3A, RPLP2, YY1, ZNF714, ARHGEF16, PKM, BCDIN3D, ZNF627, GADD45A, MAGOHB, DNASE2, RBCK1, LGMN, TKFC, SKIC2, MYEOV, KLHL36, BLCAP, KCNK1, AKT3, ZNF850, AZIN1,
MEX3C, ELOF1, PIGV, PABPC4L, UNG, ILK, TERF2IP, BAP1, AHRR, UBXN6, CCNB1IP1, METTL13, PRDX4, SLC17A9, KDM3B, CRAMP1, NAA40, CKS1B, GTPBP3, KIAA0232, LRRC20, GSE1, GOLGA2, ZNF217, SHANK3,
TCF19, AOC2, PLEKHA8, TACO1, CDKN1B, CCDC88C, EIF1AD, ZNF675, OCIAD1, NUAK2, SLC1A3, DRAM1, PAN2, C11orf58, RDX, SERPINI1, CLDN7, FTL, LAP3, ACP2, ERN1, RAF1, CCN1, ATP6V0E1, KCTD2,
CKAP4, RECQL, TMEM123, HBS1L, FADS2, SLC35E2B, JCAD, ZNF91, MCM2, CARD8, GTF2F1, G6PD, ZNF551, GGA1, PHRF1, GPAA1, CSNK1G2, ACTMAP, RBM19, FPGS, AP5B1, MFAP3, APMAP, LRIF1, NOC2L,
FGD6, RNF168, APIP, TMEM259, PARN, ASIC1, DNAJC9, RBM15, SLC16A5, COPS7B, PSMB5, TNRC18, CTNNB1, POLR3F, ZNF394, ZNF550, MCCC2, ZNF586, ESCO2, SLAMF7, PPAN-P2RY11, BAHD1, MSRB3, RPL28, ELP3,
SEMA3A, BAD, COPS4, RFC3, AKAP17A, ASAH2B, TENT5A, HMGCR, WRAP73, SDHAF3, BAAT, NDUFB5, NRGN, PITPNA, SLC7A6OS, MRPL32, RAP1GAP, PTK7, TARDBP, KLHL21, BTN2A1, LPCAT1, ZNF717, IFNAR2, NDUFA2,
RAB5C, PAX5, AP5S1, BMP6, NUCLEOLIN, CCDC50, CT45A9, CACNA2D4, GTPBP6, STARD7, UBE2D3, STMP1, MRTFA, ZC3H15, TBC1D5, CDCA2, AP1S1, KIAA0930, TYK2, S100A13, COLEC12, CASP8AP2, PDCL, NT5C3B, RAB3D,
SELENOI, NKX6-1, ZNF20, PPP1CA, ITGAL, TFPI, MRFAP1L1, TMEM41A, RNF6, TMEM94, NAALADL2, POM121, EXOC7, SLC3A1, TMEM9B, ZNF439, TONSL, RPRD1B, TSKU, RNF207, FGF10, ZNF197, TARS2, IMPDH2, SAFB,
EPS15L1, HS3ST3A1, LY9, ZNF3, NMB, POLDIP2, TCEAL3, GUCA1B, ZSCAN22, PIAS4, ZBED5, EIF6, REST, HLA-B, OXSM, CANT1, STX6, FADS1, TIMP1, ZNF227, DVL1, BRD2, TAF1D, ATP8B3, PLPP3,
ITGB4, CTSC, TRIM14, KMT2E, RHOF, CD109, JMJD1C, IL6R, ENSA, PXMP2, FKBP11, N4BP1, STAG2, TBL1Y, FSTL5, RARS2, MIF4GD, S1PR1, POLR1D, CNOT4, CENPU, LOC112267897, LAMC2, PABIR3, VCF1,
FIGN, CLK2, SBK1, SYBU, NCOR2, DEF8, ZNF544, PLEK, MRI1, SFN, RASSF8, TNFRSF13B, MCM10, ILRUN, CEP57, OTUD4, C1orf174, H3-3B, ATXN7-1, ATG5, ZSCAN16, RNF150, CCNK, WDR82, VRK3,
AUNIP, MARS1, SDC2, TMED5, ARL4D, PPP1R37, FAM81B, DEDD, MRPL34, PCLAF, AKAP8, GOLGA3, UBALD2, CR2, SLC39A14, TCF23, C2orf69, SDR42E1, ZNF561, FLOT1, CYP26A1, SNRPD3, TNRC6A, WDR45B, NNMT,
CCDC14, COPS6, SNRNP40, NIFK, BLVRA, SEMA3F, ABHD2, HDGF, GINS3, CAPN7, CCDC12, PLEKHJ1, DERL2, TRIM4, RNF7, CBX8, NLE1, COA7, SRSF11, SUGP1, TOMM40, TMEM107, PIK3C2A, TOR1AIP1, TNFRSF10A,
CRISPLD1, FOXB1, SVIL, ZNF529, PRPF3, ENSG00000254692, TNFAIP8, RGP1, ZNF814, GRPEL1, ALG11, ASRGL1, NECAP1, NQO2, INPP5K, AKR1A1, C1orf52, EXOSC7, ALDH1A3, TTC33, ATF3, ELOC, NOPCHAP1, MTSS2, HNRNPH1,
MUC1, TBC1D10B, CCT3, FBXL9P, PLAGL2, FUT4, HAUS5, VPS18, SORD, EXD3, LHX9, TIGAR, ZNF559, RPL23, VPS37C, PRRG4, MAPKAPK3, SNIP1, ZWINT, PLCL2, INSIG1, KRABD5, TMEM182, IKBIP, ARAF,
VAC14, ZNF692, MRPS21, PEX5, GBP4, LOC114841035, LINC02914, ZC3H10, KIF14, NPLOC4, CRK, TNFAIP1, CD276, DTL, TNK2, PLOD1, ZRANB2, PPP1R26, ZSCAN2, F2R, RSRC2, MAZ, GAR1, TMEM9, CCDC51,
FEN1, SPTSSA, UNC119B, DNASE1, SGMS1, HSPA5, DAG1, ADAM15, CNNM2, CDK16, TUFT1, CNPPD1, ITGB1

Targets supported by PAR-CLIP, qCLASH (10):
- ACIN1 (apoptotic chromatin condensation inducer 1)
- CHCHD10 (coiled-coil-helix-coiled-coil-helix domain containing 10)
- HSPA1B (heat shock protein family A (Hsp70) member 1B)
- KLHL20 (kelch like family member 20)
- PLAU (plasminogen activator, urokinase)
- SRGN (serglycin)
- STK24 (serine/threonine kinase 24)
- SUMO2 (small ubiquitin like modifier 2)
- TTYH3 (tweety family member 3)
- ZFP36L1 (ZFP36 like 1 zinc finger CCCH-type)

Targets supported by Western Blot, qPCR (1):
TCL1A

Targets supported by qCLASH (89):
- HSP90AA1 (heat shock protein 90 alpha family class A member 1)
- RPS16 (ribosomal protein S16)
- MT-CO1 (mitochondrially encoded cytochrome c oxidase I)
- MT-ND5 (mitochondrially encoded NADH dehydrogenase 5)
- FOSL1 (FOS like 1, AP-1 transcription factor subunit)
- NME4 (NME/NM23 nucleoside diphosphate kinase 4)
- TKT (transketolase)
- GPATCH8 (G-patch domain containing 8)
- GNAI2 (G protein subunit alpha i2)
- IPO9 (importin 9)
- MT-ATP8 (mitochondrially encoded ATP synthase 8)
- PLA2G12A (phospholipase A2 group XIIA)
- ACTR5 (actin related protein 5)
- LRRK1 (leucine rich repeat kinase 1)
- XPC (XPC complex subunit, DNA damage recognition and repair factor)
- GAPDH (glyceraldehyde-3-phosphate dehydrogenase)
- MAPKAPK5 (MAPK activated protein kinase 5)
- SLC6A14 (solute carrier family 6 member 14)
- RBM38 (RNA binding motif protein 38)
- AAGAB (alpha and gamma adaptin binding protein)
- HNRNPDL (heterogeneous nuclear ribonucleoprotein D like)
- EEF2 (eukaryotic translation elongation factor 2)
- CIP2A (cellular inhibitor of PP2A)
- HNF4A (hepatocyte nuclear factor 4 alpha)
- HSF1 (heat shock transcription factor 1)
- SF3B2 (splicing factor 3b subunit 2)
- PAX8 (paired box 8)
- ACTN1 (actinin alpha 1)
- PGAM1 (phosphoglycerate mutase 1)
- RPS20 (ribosomal protein S20)
- MGAT4B (alpha-1,3-mannosyl-glycoprotein 4-beta-N-acetylglucosaminyltransferase B)
- RTL8C (retrotransposon Gag like 8C)
- IRAK1 (interleukin 1 receptor associated kinase 1)
- ATG4B (autophagy related 4B cysteine peptidase)
- MT-CO2 (mitochondrially encoded cytochrome c oxidase II)
- PA2G4 (proliferation-associated 2G4)
- ERO1B (endoplasmic reticulum oxidoreductase 1 beta)
- HM13 (histocompatibility minor 13)
- MT-ND4 (mitochondrially encoded NADH dehydrogenase 4)
- EBPL (EBP like)
- BAIAP2L1 (BAR/IMD domain containing adaptor protein 2 like 1)
- KRR1 (KRR1 small subunit processome component)
- TMEM183A (transmembrane protein 183A)
- PSMB2 (proteasome 20S subunit beta 2)
- CDR2L (cerebellar degeneration related protein 2 like)
- YBX1 (Y-box binding protein 1)
- MAP1S (microtubule associated protein 1S)
- DCTN2 (dynactin subunit 2)
- SH3BGRL3 (SH3 domain binding glutamate rich protein like 3)
- GTF3C6 (general transcription factor IIIC subunit 6)
- PSMD11 (proteasome 26S subunit, non-ATPase 11)
- ARFGAP3 (ARF GTPase activating protein 3)
- ASB13 (ankyrin repeat and SOCS box containing 13)
- SP100 (SP100 nuclear body protein)
- DOCK1 (dedicator of cytokinesis 1)
- CIB1 (calcium and integrin binding 1)
- MT-ND2 (mitochondrially encoded NADH dehydrogenase 2)
- CASP4 (caspase 4)
- ARL4C (ARF like GTPase 4C)
- NUCB1 (nucleobindin 1)
- MTMR14 (myotubularin related protein 14)
- C9orf40 (chromosome 9 open reading frame 40)
- DDB2 (damage specific DNA binding protein 2)
- MRPL48 (mitochondrial ribosomal protein L48)
- ATP5F1E (ATP synthase F1 subunit epsilon)
- CEP76 (centrosomal protein 76)
- UBE2S (ubiquitin conjugating enzyme E2 S)
- SMPDL3B (sphingomyelin phosphodiesterase acid like 3B)
- PPA2 (inorganic pyrophosphatase 2)
- PIN1 (peptidylprolyl cis/trans isomerase, NIMA-interacting 1)
- PSMD13 (proteasome 26S subunit, non-ATPase 13)
- CBX2 (chromobox 2)
- POLR2E (RNA polymerase II, I and III subunit E)
- FOSL2 (FOS like 2, AP-1 transcription factor subunit)
- HGS (hepatocyte growth factor-regulated tyrosine kinase substrate)
- SYNGR2 (synaptogyrin 2)
- MT-ATP6 (mitochondrially encoded ATP synthase 6)
- COPE (coat protein complex I subunit epsilon)
- MRPL38 (mitochondrial ribosomal protein L38)
- PPP1R8 (protein phosphatase 1 regulatory subunit 8)
- ZFAT (zinc finger and AT-hook domain containing)
- EIF3CL (eukaryotic translation initiation factor 3 subunit C like)
- ZNG1B (Zn regulated GTPase metalloprotein activator 1B)
- RPL8 (ribosomal protein L8)
- SLC25A6 (solute carrier family 25 member 6)
- LPXN (leupaxin)
- CRTC2 (CREB regulated transcription coactivator 2)
- TGM2 (transglutaminase 2)
- LIMD2 (LIM domain containing 2)

microRNA: hsa-miR-181b-5p
